GO term: centriole
Species: Bos taurus
Database: Gene Ontology annotations
Description: A cellular organelle, found close to the nucleus in many eukaryotic cells, consisting of a small cylinder with microtubular walls, 300-500 nm long and 150-250 nm in diameter. It contains nine short, parallel, peripheral microtubular fibrils, each fibril consisting of one complete microtubule fused to two incomplete microtubules. Cells usually have two centrioles, lying at right angles to each other. At division, each pair of centrioles generates another pair and the twin pairs form the pole of the mitotic spindle.
Identifier: GO:0005814
Parent terms: is a intracellular membraneless organelle; part of microtubule organizing center
Aspect: cellular component
Evidence codes: IBA biological aspect of ancestor; IEA electronic annotation; ISS sequence or structural similarity

Genes annotated directly (7):
- ALMS1 (ALMS1 centrosome and basal body associated protein): colocalizes with, IEA | is active in, IBA
- BIRC5 (baculoviral IAP repeat containing 5): located in, ISS
- CEP250 (centrosomal protein 250): colocalizes with, IEA | located in, IEA
- CEP43 (centrosomal protein 43): located in, IEA | part of, IEA
- CEP78 (centrosomal protein 78): is active in, IEA | located in, IEA
- PPP1R35 (protein phosphatase 1 regulatory subunit 35): is active in, IBA | located in, IEA; ISS
- TOP2A (DNA topoisomerase II alpha): colocalizes with, IEA

Genes annotated directly: located in, IEA (84):
CEP131, RILPL1, TUBGCP3, CIBAR1, TOPORS, NPHP4, CEP83, CEP89, AKNA, KIF3A, CCDC92, HSPA6, IFT20, PCM1, WASHC1, POC1B, FAM161A, STIL, DNAH9, CCDC88A, CETN3, NUBP2, SEH1L, AURKA, AHI1,
RAB8A, IFT43, PCNT, WDR90, TSGA10, TTBK2, CEP55, CEP120, ODF2L, LRRC45, STARD9, IFT81, CFAP221, HERC2, HTT, PLK2, KIF24, KIF2A, MAPK15, DCTN1, MKS1, IFT140, CEP85, ODF2, POC5,
LRRCC1, NUBP1, INTU, PLK1, NIN, CCDC146, FTCD, RAB34, SASS6, A0AAA9T5B5, CEP295, CIBAR2, SIRT2, CEP350, MAGI2, TUBD1, CNTLN, CEP290, CETN4, NEURL4, TUBG1, ROCK1, TSSK2, CCDC15, DZIP1L,
CEP170, TEKT2, IFT52, CBY1, DZIP1, CEP164, SMO, CEP104, SFI1

Genes annotated directly: located in, IEA; ISS (5):
- PLA2G3 (phospholipase A2 group III)
- CEP44 (centrosomal protein 44)
- CEP41 (centrosomal protein 41)
- ATXN10 (ataxin 10)
- TEDC2 (tubulin epsilon and delta complex 2)

Genes annotated directly: is active in, IBA | located in, IEA (22):
IFT88, CROCC, C2CD3, SAXO6, CPAP, CETN1, CCDC68, CEP162, CEP63, FBF1, RTTN, SAXO1, MPHOSPH9, CEP135, CEP76, CCP110, CNTROB, AGBL2, SCLT1, TSKS, HYLS1, NEDD1

Genes annotated directly: located in, ISS; IEA (9):
MICALL1, ENKD1, ODAD3, CFAP20, PLK4, DNM2, BCCIP, CCNF, SSNA1

Genes annotated directly: is active in, IBA | located in, ISS; IEA (5):
- POC1A (POC1 centriolar protein A)
- ARMC9 (armadillo repeat containing 9)
- CETN2 (centrin 2)
- CEP19 (centrosomal protein 19)
- SPICE1 (spindle and centriole associated protein 1)

Genes annotated directly: is active in, IBA (4):
- FBXW8 (F-box and WD repeat domain containing 8)
- C26H10orf90 (chromosome 26 C10orf90 homolog)
- AGBL3 (AGBL carboxypeptidase 3)
- CCSAP (centriole, cilia and spindle associated protein)
